Organism: Homo sapiens
Source: miEAA, GO Annotations indirect mature

microRNAs (207):
hsa-miR-3675-5p, hsa-miR-627-3p, hsa-miR-1224-5p, hsa-miR-195-5p, hsa-miR-32-5p, hsa-miR-548j-5p, hsa-miR-216a-5p, hsa-miR-4761-5p, hsa-miR-16-5p, hsa-miR-3617-3p, hsa-miR-548h-5p, hsa-miR-548ac, hsa-miR-188-3p, hsa-miR-1322, hsa-miR-548c-5p, hsa-miR-124-3p, hsa-miR-92a-3p, hsa-miR-496, hsa-miR-1277-5p, hsa-miR-548y, hsa-miR-6130, hsa-miR-4782-3p, hsa-miR-96-3p, hsa-miR-6733-5p, hsa-miR-5011-5p,
hsa-miR-101-3p, hsa-miR-761, hsa-miR-603, hsa-miR-548w, hsa-miR-4711-3p, hsa-miR-6127, hsa-miR-6878-5p, hsa-miR-4330, hsa-miR-4306, hsa-miR-548ay-5p, hsa-miR-4789-5p, hsa-miR-4519, hsa-miR-1275, hsa-miR-744-5p, hsa-miR-548au-5p, hsa-miR-4784, hsa-miR-7111-5p, hsa-miR-497-5p, hsa-miR-6818-5p, hsa-miR-548d-3p, hsa-miR-548m, hsa-miR-6780b-5p, hsa-miR-8071, hsa-miR-5087, hsa-miR-548ap-5p,
hsa-miR-4723-5p, hsa-miR-3191-3p, hsa-miR-8069, hsa-miR-548ad-5p, hsa-miR-98-5p, hsa-miR-548e-5p, hsa-miR-92b-3p, hsa-miR-758-5p, hsa-miR-1914-3p, hsa-miR-548ab, hsa-miR-3125, hsa-miR-1228-3p, hsa-miR-3065-3p, hsa-miR-5194, hsa-miR-181b-5p, hsa-miR-6880-5p, hsa-miR-4689, hsa-miR-4533, hsa-miR-1253, hsa-miR-548aq-5p, hsa-miR-4644, hsa-miR-6739-5p, hsa-miR-3121-3p, hsa-miR-34a-3p, hsa-miR-7158-3p,
hsa-miR-508-3p, hsa-miR-4688, hsa-miR-548bb-3p, hsa-miR-4709-3p, hsa-miR-15b-5p, hsa-miR-331-3p, hsa-miR-6795-3p, hsa-miR-4668-5p, hsa-miR-548o-5p, hsa-miR-4261, hsa-miR-6516-3p, hsa-miR-3915, hsa-miR-548ak, hsa-miR-199b-3p, hsa-miR-147a, hsa-miR-190a-3p, hsa-miR-4438, hsa-miR-4472, hsa-miR-4779, hsa-miR-1236-5p, hsa-miR-6743-5p, hsa-miR-6079, hsa-miR-548am-5p, hsa-miR-24-3p, hsa-miR-6129,
hsa-miR-4274, hsa-miR-2114-5p, hsa-miR-138-5p, hsa-miR-8485, hsa-miR-548as-5p, hsa-miR-6810-5p, hsa-miR-3165, hsa-miR-6795-5p, hsa-miR-5195-3p, hsa-miR-6731-5p, hsa-miR-1272, hsa-miR-548z, hsa-miR-145-5p, hsa-miR-494-3p, hsa-miR-1825, hsa-miR-4643, hsa-miR-4456, hsa-miR-4765, hsa-miR-3174, hsa-miR-4263, hsa-miR-218-2-3p, hsa-miR-218-5p, hsa-miR-4445-5p, hsa-miR-548d-5p, hsa-miR-511-5p,
hsa-miR-636, hsa-miR-6797-5p, hsa-miR-2110, hsa-miR-5689, hsa-miR-6859-5p, hsa-miR-3202, hsa-miR-604, hsa-miR-219a-5p, hsa-miR-4693-3p, hsa-miR-3144-5p, hsa-miR-4257, hsa-miR-1249-5p, hsa-miR-6738-5p, hsa-miR-548bb-5p, hsa-miR-6515-5p, hsa-miR-584-5p, hsa-miR-92a-2-5p, hsa-miR-4510, hsa-miR-424-5p, hsa-miR-93-3p, hsa-miR-6766-3p, hsa-miR-5580-3p, hsa-miR-140-3p, hsa-miR-3941, hsa-miR-7976,
hsa-miR-6870-5p, hsa-miR-765, hsa-miR-185-5p, hsa-miR-5192, hsa-miR-6716-5p, hsa-miR-4447, hsa-miR-4291, hsa-miR-7847-3p, hsa-miR-3619-5p, hsa-miR-548h-3p, hsa-miR-548b-5p, hsa-miR-335-3p, hsa-miR-6830-3p, hsa-miR-4652-5p, hsa-miR-5588-3p, hsa-miR-203b-3p, hsa-miR-4725-3p, hsa-miR-548ar-5p, hsa-miR-7112-3p, hsa-miR-922, hsa-miR-484, hsa-miR-5010-5p, hsa-miR-8085, hsa-miR-5586-3p, hsa-miR-214-3p,
hsa-miR-6847-5p, hsa-miR-3179, hsa-miR-548n, hsa-miR-3153, hsa-miR-15a-5p, hsa-miR-6890-5p, hsa-miR-548a-5p, hsa-miR-4433a-5p, hsa-miR-6838-5p, hsa-miR-6760-5p, hsa-miR-6873-5p, hsa-miR-3129-5p, hsa-miR-559, hsa-miR-4525, hsa-miR-4271, hsa-miR-155-5p, hsa-miR-3613-3p, hsa-miR-625-5p, hsa-miR-4665-5p, hsa-miR-548i, hsa-miR-3978, hsa-miR-6133, hsa-miR-199a-3p, hsa-miR-548ae-5p, hsa-miR-3150b-3p,
hsa-miR-892c-5p, hsa-miR-362-3p, hsa-miR-3916, hsa-miR-5698, hsa-miR-4635, hsa-miR-329-3p, hsa-miR-6858-5p

microRNA set: ether lipid biosynthetic process (GO:0008611)
